# achondroplasia

Organism: Homo sapiens
Source: Harmonizome dataset DISEASES Text-mining Gene-Disease Association Evidence Scores
Set type: disease
Association: gene-disease associations from automated text-mining of biomedical literature
Measurement: association by text-mining

An osteochondrodysplasia that results_in dwarfism which has_material_basis_in abnormal ossification of cartilage in located_in long bone. (Human Disease Ontology, DOID_4480)

Genes (78):
FGFR3, FGFR2, NPPC, FGF9, FGF1, COL2A1, TK1, STAT1, FGF3, COMP, SHOX, NPR2, FGFR1, PTHLH, FOXM1, IHH, FGF22, COL9A2, GALNS, COL10A1, SARNP, FGFRL1, FRS2, COL11A2P1, COL11A2,
SOX9, EDARADD, CBL, MSX2, BMP8B, COL9A3, TMPRSS13, STAT5B, SMURF1, ARSL, TRIM47, IDUA, SOX5, SOX6, HOMER1, ACAN, HYAL1, SPRY2, CDC37, RD3, DAD1, ARID1B, ZP3, LIG3, MATN1,
SPAM1, PTH, ANKH, EVC, SPRY1, NR2E3, MAGEA4, SEMA3A, SLC26A2, PSIP1, NF1, JAK1, CDKN1A, PTK2B, FMOD, FGF2, COL11A1, WNT10A, TSKU, NPPB, FANCL, PTH1R, BMPR1A, FGF8, MSX1,
IGF1, NCOA1, STAT5A
